Organism: Bos taurus
Source: Gene Ontology annotations
Aspect: biological process
Evidence codes: ISS sequence or structural similarity

Genes annotated directly (1):
- SLC25A33 (solute carrier family 25 member 33): involved in, ISS

GO term: mitochondria-nucleus signaling pathway
The series of molecular signals that forms a pathway of communication from the mitochondria to the nucleus and initiates cellular changes in response to changes in mitochondrial function.
Identifier: GO:0031930
Synonyms: mitochondria-nucleus signal transduction; mitochondrial signaling pathway; mitochondrial signalling pathway; retrograde response
Parent terms: is a intracellular signal transduction
